Organism: Mus musculus (genes given as human orthologs)
Source: Harmonizome dataset MPO Gene-Phenotype Associations
Set type: phenotype
Association: gene-phenotype associations from phenotyping studies of knockout mice
Measurement: association by various assays depending on phenotype

Genes (41):
AFF1, ATR, BAD, BAG3, BOK, BRAF, BRCA2, CDKN1B, CDKN2A, COL10A1, CXCR2, CYP11B2, CYP1A1, DAD1, DCLRE1C, E2F1, EEF1A2, ESR1, ETS1, FAS, GADD45A, HR, IL10, IL7, KAT6A,
KISS1R, LIG4, MC2R, MDM2, PFDN1, PHC1, PPP3CB, RASSF2, RORC, SELENBP1, SLC22A6, TNFSF11, TTC7A, VDR, WHRN, WWOX

Gene list: abnormal thymus weight
anomaly in the average weight of the primary lymphoid organ that is required for maturation of T cells (Mammalian Phenotype Ontology, MP_0004954)
Link: http://www.informatics.jax.org/searches/Phat.cgi?id=MP:0004954
